Organism: Homo sapiens
Source: MSigDB 2026.2.Hs, Human Phenotype Ontology

Members (74):
ABCB11, ABCB4, ADAM17, ADAT3, AICDA, ALDOA, APC, ARSA, ATP8B1, AXIN1, BLM, BTK, C1GALT1C1, CALR, CARMIL2, CASP8, CD3E, CD3G, CIITA, CLPB, COG4, CORIN, CTNNB1, DCLRE1C, DOCK11,
ELANE, F5, FLT1, FOXN1, FOXP3, GFI1, GPI, HK1, IFNGR1, IGF2R, IGHG2, IGKC, IL21R, IRF9, JAK2, JAK3, MAN2B1, MECP2, MET, NBN, NFKB2, NFKBIA, NR1H4, PAN2, PDGFRL,
PIK3CA, PKLR, PNP, PNPLA2, POT1, PSAP, RFX5, RFXANK, RFXAP, SEC61A1, SLC35C1, SP110, SPINK5, SRP19, STOX1, TAP2, TCIRG1, TFE3, TMEM63B, TNFRSF13B, TP53, TPI1, VPS33A, ZAP70

Gene set: HP_UNUSUAL_GASTROINTESTINAL_INFECTION
Unusual gastrointestinal infection
Exact source: HP:0032166
